Organism: Saccharomyces cerevisiae S288C
Source: Gene Ontology annotations
Aspect: molecular function
Evidence codes: EXP inferred from experiment; IBA biological aspect of ancestor; IDA direct assay; IEA electronic annotation; IMP mutant phenotype

Genes annotated directly (1):
- SHB17: enables, EXP PMID:20427268; IDA PMID:21663798; IMP PMID:21663798; IEA; 1 more

GO term: sedoheptulose-bisphosphatase activity
Catalysis of the reaction: sedoheptulose 1,7-bisphosphate + H2O = sedoheptulose 7-phosphate + phosphate.
Identifier: GO:0050278
Parent terms: is a phosphatase activity
